GO term: spindle assembly involved in female meiosis I
Species: Homo sapiens
Database: Gene Ontology annotations
Description: The aggregation, arrangement and bonding together of a set of components to form the spindle during meiosis I of a meiotic cell cycle in females. An example of this is found in Drosophila melanogaster.
Identifier: GO:0007057
Parent terms: is a spindle assembly involved in female meiosis; part of female meiosis I
Aspect: biological process
Evidence codes: IDA direct assay; IEA electronic annotation

Genes annotated directly (1):
- NDC80 (NDC80 kinetochore complex component): acts upstream of or within, IDA PMID:23541922 | involved in, IEA
